Organism: Homo sapiens
Source: miEAA, GO Annotations mature

microRNAs (4):
- hsa-miR-329-3p
- hsa-miR-487b-3p
- hsa-miR-494-3p
- hsa-miR-495-3p

microRNA set: negative regulation of artery morphogenesis (GO:1905652)
